# detection of muramyl dipeptide

Organism: Macaca mulatta
Source: Gene Ontology annotations
Aspect: biological process
Evidence codes: IEA electronic annotation

The series of events in which a muramyl dipeptide stimulus is received by a cell and converted into a molecular signal. Muramyl dipeptide is derived from peptidoglycan.

Genes annotated directly (1):
- NOD2 (nucleotide binding oligomerization domain containing 2): involved in, IEA

Identifier: GO:0032498
Parent terms: is a response to muramyl dipeptide; is a detection of peptidoglycan
